Organism: Gallus gallus
Source: Gene Ontology annotations
Aspect: molecular function
Evidence codes: IEA electronic annotation

Genes annotated directly (2):
- GSN (gelsolin): enables, IEA
- SACK1B (scaffolding CK1 anchoring protein B): enables, IEA

GO term: phosphatidylinositol 3-kinase catalytic subunit binding
Binding to the catalytic subunit of a phosphatidylinositol 3-kinase. The catalytic subunit catalyzes the addition of a phosphate group to an inositol lipid at the 3' position of the inositol ring.
Identifier: GO:0036313
Synonyms: PI3K catalytic subunit binding
Parent terms: is a kinase binding; is a phosphatidylinositol 3-kinase binding
